Organism: Homo sapiens
Source: GenCC gene-disease validity submissions

Genes (2):
- MRPL12 (mitochondrial ribosomal protein L12): limited (unknown, Labcorp Genetics (formerly Invitae)) PMID:23603806; limited (autosomal recessive, PanelApp Australia) PMID:23603806
- MRPS23 (mitochondrial ribosomal protein S23): strong (autosomal recessive, PanelApp Australia) PMID:17873122 PMID:25663021

Disease: combined oxidative phosphorylation deficiency 45
Identifier: MONDO:0033533
